Organism: Homo sapiens
Source: Harmonizome dataset GO Biological Process Annotations 2025
Set type: biological process
Association: gene-biological process associations from curated gene annotations
Measurement: association by literature curation

Genes (12):
- ACTN3 (actinin alpha 3)
- ATP2B4 (ATPase plasma membrane Ca2+ transporting 4)
- CHORDC1 (cysteine and histidine rich domain containing 1)
- DYRK2 (dual specificity tyrosine phosphorylation regulated kinase 2)
- FHL2 (four and a half LIM domains 2)
- GSK3B (glycogen synthase kinase 3 beta)
- HOMER2 (homer scaffold protein 2)
- HOMER3 (homer scaffold protein 3)
- MYOZ1 (myozenin 1)
- MYOZ2 (myozenin 2)
- PRNP (prion protein (Kanno blood group))
- RCAN1 (regulator of calcineurin 1)

Set: negative regulation of calcineurin-mediated signaling
Link: http://amigo.geneontology.org/amigo/term/GO:0106057
